# NRF1 (nuclear respiratory factor 1) (part 4 of 6)

Organism: Homo sapiens
Source: UniBind robust binding sites
Method: ChIP-seq peaks with a well-placed motif match, within 1000 bases of a transcription start site; from most of the collection's experiments

Genes with a site, most supported first, continued:
CHCHD7, PLAG1, HEY1, LINC01607, CA2, ENSG00000253549, NBN, TMEM67, INTS8, MATN2, VPS13B, VPS13B-DT, YWHAZ, ENSG00000253395, ENSG00000253633, LRP12, FAM91A1, TRIB1, NDRG1, KHDRBS3, AC040914.1, AGO2, ENSG00000280303, SLC45A4, OPLAH,
SLC52A2, LRRC24, ZNF34, ZNF517, COMMD5, PLPP6, PLGRKT, UHRF2, UBAP2, RN7SKP114, ENSG00000288949, NUDT2, KIF24, PIGO, PIGO-AS1, RECK, RNF38, MELK, SHB, ENSG00000229273, GLIDR, LOC105376060, ENSG00000184523, AL512625.2, ENSG00000232815,
ZNF658, PIP5K1B, TRPM3, CEMIP2, PSAT1, DAPK1, CDK20, SEMA4D, ROR2, BICD2, WNK2, FAM120A, FAM120AOS, ENSG00000158169, PTCH1, CDC14B, CORO2A, ANKS6, TEX10, CTNNAL1, ECPAS, PTBP3, INIP, FKBP15, SLC31A1,
WDR31, CDK5RAP2, PDCL, STRBP, DENND1A, NEK6, NR6A1, PBX3, ENSG00000229582, PTRH1, NAIF1, SLC27A4, DYNC2I2, TBC1D13, SH3GLB2, GPR107, ENSG00000289226, NCS1, FAM163B, RXRA, UBAC1, QSOX2, ENSG00000289701, MIR3621, LRRC26,
NRARP, EXD3, NOXA1, CACNA1B, ENSG00000285679, GLRA2, CTPS2, REPS2, RPS6KA3, EIF2S3, ZFX, ZFX-AS1, PRRG1, ENSG00000250349, XK, ENSG00000288856, HDAC6, ENSG00000289245, HUWE1, MAGEH1, MIR4536-2, MIR4536-1, RLIM, MAGEE2, ATP7A,
ENSG00000248503, ARMCX2, ENSG00000204053, LONRF3, UBE2A, ENSG00000101883, NKAPP1, RTL8A, ARHGEF6, ATP11C, LDOC1, SPANXA2-OT1, GABRE, ZFP92, DUSP9, HCFC1-AS1, CMC4, BRCC3, MTCP1, LINC01409, ENSG00000291215, AL645608.7, LOC100288175, AL590822.1, PANK4,
PRXL2B, ENSG00000289610, LINC01777, ENSG00000226944, PHF13, EIF2S3P1, ENSG00000227634, TMEM201, PIK3CD-AS2, SRM, AGTRAP, MFN2, AL096840.2, EFHD2, LOC124903852, ENSG00000224321, ARHGEF19, CAPZB, LINC01757, KIF17, EIF4G3, AL031005.2, ASAP3, STPG1, NIPAL3,
RPS6KA1, CD164L2, BSDC1, TRIM62, ENSG00000233246, MAP7D1, THRAP3, AKIRIN1, MACF1, SLC6A9, RNF220, PTCH2, ENSG00000226499, ZSWIM5, POMGNT1, LURAP1, DMBX1, MOB3C, LINC00853, ENSG00000225506, TTC4, DHCR24, ENSG00000233203, AC096536.2, PCSK9,
PGM1, RAVER2, LINC01359, DIRAS3, ARL5AP3, LRRC7, PTGER3, CRYZ, TYW3, LOC105378831, DR1, ENSG00000223745, ARHGAP29, RWDD3, RWDD3-DT, AGL, CLCC1, RHOC, SLC22A15, NBPF15, LIX1L, NBPF11, BOLA1, H2AC21, PLEKHO1,
APH1A, C1orf54, MINDY1, PRUNE1, CDC42SE1, ZNF687, CELF3, S100A11, LCE3A, NPR1, INTS3, SLC27A3, RAB13, ENSG00000285641, PMVK, AL451085.1, EFNA4, EFNA4-EFNA3, GBA1, SCAMP3, CLK2, LMNA, HDGF, B4GALT3, UCK2,
TMCO1, TADA1, MAEL, SLC19A2, Z99572.1, PIGC, CACNA1E, C1orf21, C1orf21-DT, KIF21B, AL358473.1, NAV1, ENSG00000288925, BTG2, BTG2-DT, SOX13, SLC41A1, ENSG00000286619, PFKFB2, YOD1, SMYD2, DUSP10, DISP1, ENAH, ENSG00000289602,
ACBD3, H2BC27P, C1orf198, ENSG00000223393, FAM89A, EGLN1, KCNK1, ENSG00000289305, EXO1, ENSG00000288723, BECN2, CEP170, SDCCAG8, TRIM58, ENSG00000229703, LINC00200, ENSG00000242147, ANKRD16, IL15RA, PFKFB3-AS1, LOC124902542, CELF2, OPTN, CCDC3, ENSG00000289266,
SEPHS1, ENSG00000289585, BAMBI, EPC1-AS1, PARD3, ENSG00000226386, ENSG00000230555, ZNF239, ASAH2, EGR2, JMJD1C, JMJD1C-AS1, FAM241B, COL13A1, ADAMTS14, CHST3, DDIT4, AC010997.3, AL512662.2, DYDC2, DYDC1, AL844892.2, STAMBPL1, KIF20B, AL157400.3,
ENSG00000232229, FRAT1, CWF19L1, CNNM2, LOC107984265, AL360182.2, RBM20, CASP7, SHTN1, ENSG00000228485, INPP5F, TACC2, AL391869.1, UTF1, RNH1, RASSF7, LMNTD2, AP006621.4, BRSK2, SYT8, ASCL2, APBB1, PPFIBP2, ENSG00000271758, TRIM66,
RPL27A, ENSG00000289518, ENSG00000286959, PDE3B, LDHAL6A, PTPN5, MRGPRX11P, NAV2, TCP11L1, LMO2, C11orf96, TP53I11, SLC43A1, MS4A13, TKFC, DDB1, TMEM138, CYB561A3, FADS3, AP002793.1, AP001363.2, POLR2G, RCOR2, RASGRP2, MAJIN,
ZNHIT2, AP003068.3, NEAT1, AP000769.2, FAM89B, ENSG00000290026, MAP3K11, AP5B1, BRMS1, B4GAT1, AP001107.5, GSTP1, TBX10, ENSG00000289908, KMT5B, PPP6R3, ENSG00000279459, IL18BP, PDE2A, PDE2A-AS1, SERPINH1, PAK1, FAM181B, PRSS23, RAB38,
ENSG00000278953, PANX1, ENDOD1, SLC35F2, POGLUT3, EXPH5, ZC3H12C, CEP164, AP000892.1, NLRX1, NECTIN1, ENSG00000254854, MSANTD2, MSANTD2-AS1, ENSG00000254943, ENSG00000149557, LINC02706, CCND2-AS1, ENSG00000290063, LOC100419928, FAM86FP, AC092745.5, SMIM10L1, AC134349.1, DUSP16,
ART4, AC022509.3, BMAL2, FAR2, SINHCAF, ENSG00000233381, FGD4, AMIGO2, PCED1B, ENSG00000269514, FAM186A, CSRNP2, AC068987.2, TMDD1, ACVR1B, SPRYD3, AAAS, TARBP2, AC023509.3, CD63, PA2G4, RPL41, USP15, MIR6125, RASSF3-AS1,
CAND1, CNOT2, PRANCR, PTPRR, POC1B-GALNT4, CDK17, ENSG00000225185, SCYL2, DEPDC4, NT5DC3, ENSG00000257327, HVCN1, SH2B3, FBXW8, NOS1, SUDS3, AC026367.2, CLIP1, ENSG00000256632, GJA3, ENSG00000234685, ENSG00000262619, SHISA2, KATNAL1, ENSG00000225039,
UBE2L5, HMGB1, FRY, AL138708.1, ENSG00000234535, FOXO1, SLC25A15, AL138963.4, ESD, CDADC1, ENSG00000288743, AL137060.3, DHRS12, ENSG00000231856, TBC1D4, SLAIN1, MIR3665, OXGR1, IPO5, CLYBL, GGACT, BIVM, PCID2, CUL4A, GAS6,
GAS6-DT, RASA3, NDRG2, ABHD4, AC243965.2, MRPL52, PPP1R3E, PCK2, NOVA1, NOVA1-DT, RPS27AP4, HECTD1, RALGAPA1, LOC101927483, ATL1, PYGL, TXNDC16, GPR137C, LOC124903324, ARMH4, ACTR10, SIX4, PRKCH, SGPP1, SPTB,
ENSG00000288779, COX16, DLST, FOS, ENSG00000258743, TC2N, LYSET, MOAP1, ENSG00000259066, UBR7, GON7, BTBD7, UNC79, DDX24, IFI27L1, LINC02318, VRK1, CYP46A1, ANKRD9, RCOR1, TRAF3, RPSAP5, MARK3, CKB, BAG5,
COA8, ENSG00000256500, PPP1R13B, PPP1R13B-DT, LINC02691, TMEM179, NDN, ENSG00000214265, SNURF, APBA2, NSMCE3, TJP1, FAN1, MTMR10, ENSG00000259720, KLF13, FMN1, AC078909.1, BUB1B, ANKRD63, OIP5-AS1, TRIM69, SORD, AC051619.8, RPS27L,
APH1B, ANKDD1A, AC013553.4, PARP16, TLE3, NEO1, NPTN, CYP1A1, CSPG4, RCN2, PSTPIP1, LINGO1, TBC1D2B, SH2D7, CEMIP, UBE2Q2P1, LINC00933, ENSG00000176700, ZNF592, ENSG00000259560, POLG, POLG-DT, POLGARF, ANPEP, ZNF710,
ENSG00000251209, AC024651.2, LYSMD4, CHSY1, DECR2, CAPN15, ENSG00000277142, RHOT2, JMJD8, METRN, UBE2I-AS1, UBE2I, AC120498.9, SYNGR3, PAQR4, NAA60, ENSG00000263212, PAM16, CORO7-PAM16, CORO7, DNAJA3, HMOX2, NMRAL1, USP7, EMP2,
SNN, PARN, BFAR, BMERB1, CEP20, ENSG00000279410, NOMO2, SYT17, SBK1, LOC124903670, ATP2A1, ATP2A1-AS1, ENSG00000205534, ENSG00000279583, CD2BP2, ENSG00000260219, PHKG2, AC135048.2, ORAI3, ENSG00000261487, LOC105371200, TP53TG3GP, AC018558.1, ENSG00000269622, C2orf69P1,
ENSG00000261239, ENSG00000260909, IRX5, ENSG00000289307, ENSG00000261439, KATNB1, HSD11B2, AC009061.1, ENKD1, C16orf86, SNTB2, NIP7, COG8, PDPR, AC009053.2, PDPR2P, FA2H, AC009163.1, LINC02125, ENSG00000197943, MLYCD, TAF1C, CRISPLD2, ENSG00000289423, CYBA,
ZNF778, ZNF778-DT, DPEP1, VPS53, GLOD4, MRM3, TIMM22, AC144836.1, YWHAE, PITPNA, SLC43A2, PRPF8, AC130343.2, TSR1, ENSG00000289388, SGSM2, CLUH, AC005696.1, SPATA22, P2RX5, P2RX5-TAX1BP3, ZMYND15, CXCL16, ENO3, GABARAP,
ENSG00000279641, YBX2, CHRNB1, HES7, TMEM107, ENSG00000266824, CTC1, USP43, AC118755.2, GAS7, ELAC2, COPS3, RAI1, MIR6777, FOXO3B, ZNF286B, LINC02002, LOC105371597, ENSG00000264431, WSB1, MIR4522, UNC119, ENSG00000263370, COPRS, LRRC37B,
ENSG00000264300, SLFN5, AC022916.1, ENSG00000289211, RDM1, ENSG00000275688, CCL15, LOC105371749, ZNHIT3, GGNBP2, DHRS11, MRM1, ENSG00000275613, LHX1-DT, AATF, ACACA, TADA2A, DUSP14, ENSG00000289110, AC243571.2, DDX52, SOCS7, ARHGAP23, SRCIN1, EPOP,
CISD3, PCGF2, LOC100287808, PSMB3, LRRC37A11P, ENSG00000266013, STAC2, FBXL20, AC005288.1, ORMDL3, LRRC3C, AC090844.2, KRT19, C17orf113, PYY, GRN, GJC1, PLCD3, ACBD4, MAP3K14, CRHR1, MAPT, KANSL1, KANSL1-AS1, ENSG00000261575,
ENSG00000291018, WNT3, EFCAB13, ENSG00000263293, SP6, ENSG00000250282, PPP1R9B, ACSF2, TOM1L1, HLF, ICAM2, RGS9, PITPNC1, BPTF, SLC16A6, ABCA5, ENSG00000227036, CDR2L, ENSG00000228007, TMEM94, AANAT, UBE2O, MXRA7, AC005837.4, SEPTIN9,
ENSG00000267737, SCAT1, CBX2, BAIAP2, MAFG-AS1, AC132872.1, LINC01970, FN3KRP, ENSG00000263063, QTGAL, NDC80, METTL4, MYL12B, MYL12-AS1, AP005120.1, SPIRE1, RMC1, SETBP1, PIAS2, SMAD2, MYO5B, SKA1, FECH, NEDD4L, ATP9B,
CTDP1, CTDP1-DT, AC068473.5, ADNP2, ARID3A, SBNO2, CBARP, ENSG00000267778, TCF3, REXO1, ABHD17A, LMNB2, TLE5, MATK, PLIN4, HSD11B1L, MICOS13, ENSG00000289543, INSR, LRRC8E, ICAM4, TYK2, DNM2, MIR638, ZNF20,
ZNF799, ENSG00000268744, ZNF443, ENSG00000268870, ENSG00000196826, ZNF564, ENSG00000269242, JUNB, CALR, PALM3, MISP3, C19orf67, SLC1A6, ABHD8, DDA1, PIK3R2, ENSG00000268173, ISYNA1, HOMER3, ENSG00000269019, ENSG00000288837, TSSK6, NDUFA13, ENSG00000258674, PBX4,
ZNF93, ZNF714, ZNF675, RPSA2, PLEKHF1, CEBPG, AC010504.1, GPI, AD000090.1, KMT2B, ZNF875, ZNF571-AS1, ZNF573, ENSG00000291089, DPF1, PPP1R14A, ECH1, NCCRP1, LRFN1, PAF1, MED29, ENSG00000288919, ZNF780B, PRX, NUMBL,
SNRPA, ACTMAP, PLAUR, ZNF155, ENSG00000267188, ZNF229, EML2, ENSG00000269151, PNMA8B, SEC1P, CA11, RUVBL2, TEAD2, DKKL1, KASH5, LOC101928295, AC010325.2, KLK13, ENSG00000267905, ZNF350, ZNF880, ZNF320, ZNF677, ENSG00000228323, NDUFA3,
OSCAR, CNOT3, LENG1, RPS9, LENG8, LENG8-AS1, RDH13, EPS8L1, TMEM238, ZNF581, ZFP28, ZFP28-DT, ZNF470, ZNF470-DT, ENSG00000268750, ZNF587B, ZNF418, ZSCAN22, LOC105372480, ZNF446, AC012313.7, SLC27A5, ENSG00000236008, NTSR2, DDX1,
OSR1, ENSG00000223691, CLIP4, LBH, LTBP1, NDUFAF7, CEBPZ, ZFP36L2, LINC01126, SIX3, SIX3-AS1, ERLEC1, ENSG00000115239, ENSG00000227799, BCL11A, CCT4, TIMCC, AC022201.2, TEX261, LOC105374796, ENSG00000258881, MCEE, MPHOSPH10, RAB11FIP5, AC010913.1,
TACR1, ST3GAL5, AC021188.1, FAM178B, ANKRD36, ZAP70, LINC01849, LOC105373514, TGFBRAP1, GCC2, STEAP3, TMEM37, EPB41L5, RALB, BIN1, MIR4783, LIMS2, HS6ST1, ENSG00000290902, KIF5C, NMI, SPC25, DCAF17, METTL8, ITGA6,
HOXD8, AGPS, AGPS-DT, NUP35, ENSG00000286152, GTF3C3, PLCL1, CFLAR, CATSPERT, SPAG16, ENSG00000196096, TMBIM1, TUBA4A, TUBA4B, ACSL3, C2orf72, ARMC9, NMUR1, DIS3L2, ENSG00000204121, EFHD1, MSL3P1, GBX2, GBX2-AS1, COPS9,
RNPEPL1, ENSG00000235151, ENSG00000233806, NRSN2-AS1, SNPH, MRPS26, UBOX5, FASTKD5, SLC4A11, AL109976.1, PANK2, ENSG00000229539, ANKEF1, SEL1L2, MACROD2, DZANK1, POLR3F, ENSG00000234832, FAM182A, DUX4L37, FRG1BP, DUSP15, MAPRE1, NCOA6, AL356652.1,
SRC, VSTM2L, SNHG17, ACTR5, MAFB, SLC2A10, SLC9A8, PTPN1, ENSG00000287886, ATP5F1E, ENSG00000289837, ENSG00000130703, CABLES2, AL357033.3, BIRC7, EEF1A2, RTEL1, PCMTD2, BTG3, GRIK1, PAXBP1, EPCIP-AS1, ENSG00000289939, TMEM50B, DNAJC28,
LINC00310, DOP1B, DYRK1A, AP001437.2, PFKL, LRRC3, LRRC3-DT, KRTAP10-4, SSR4P1, ENSG00000273796, AP000547.3, TPTEP1, TMEM121B, LINC01664, SEPT5-GP1BB, DGCR8, P2RX6, ENSG00000284130, MAPK1, ENSG00000225741, IGLV1-51, ZNF280B, PRAME, PRAME-AS, SMARCB1,
SLC2A11, AP000350.5, MIF, LRP5L, TTC28, ZNRF3, NEFH, AC000035.1, MTMR3, SF3A1, CCDC157, MTFP1, SMTN, MCM5, PICK1, BAIAP2L2, PLA2G6, DDX17, ATF4, SMDT1, NDUFA6, NDUFA6-DT, AL021878.2, SERHL, POLDIP3,
Z93241.1, RNU12, RTL6, TBC1D22A, TRCR1, TRABD, MAPK11, PPP6R2, IL17RE, PRRT3, TAMM41, NUP210, FGD5P1, UBE2E2, UBE2E2-DT, DLEC1, OXSR1, MYRIP, ENSG00000226933, XCR1, ALS2CL, TMIE, NBEAL2, P4HTM, LOC124909376,
KLHDC8B, APEH, GMPPB, RAD54L2, ACY1, PPM1M, NT5DC2, TKT, CHDH, IL17RB, APPL1, HESX1, FAM3D, UBA3, MIR1284, CRYBG3, ENSG00000282527, NIT2, NFKBIZ, CBLB, ENSG00000288848, BBX, CIP2A, DZIP3, RMP64,
NEPRO-AS1, AC093010.2, IGSF11, ADPRH, ENSG00000272967, GSK3B, GOLGB1, ENSG00000288868, CCDC14, KLF15, PODXL2, ENSG00000285600, KBTBD12, EFCC1, ISY1, ISY1-RAB43, ENSG00000288996, TMCC1, TMCC1-DT, BCL2L12P1, TMEM108, MRAS, FAIM, FOXL2, FOXL2NB,
U2SURP, U2SURP-AS1, ENSG00000242440, ENSG00000243347, ARHGEF26, ARHGEF26-AS1, GMPS, AC084211.1, MCF2L2, KLHL24, TMEM41A, TMEM41A-DT, ENSG00000197099, ENSG00000226652, IL1RAP, LINC02026, ENSG00000214145, TMEM44, ENSG00000229334, LOC124909475, ENSG00000226435, ENSG00000291192, MXD4, AL645924.1, ADRA2C,
ENSG00000284727, ENSG00000290888, TMEM128, ENSG00000289032, STX18, STX18-AS1, EVC2, RNA5SP155, CCDC149, RELL1, KLHL5, SRD5A3-AS1, TMEM165, REST, NUP54, ENSG00000286074, ANTXR2, FGF5, HNRNPD, ENSG00000272677, HPSE, HERC3, NAP1L5, SNCA, SNCA-AS1,
SMARCAD1, SMARCAD1-DT, LEF1, TRPC3-AS1, SCLT1, C4orf33, ENSG00000145391, ELMOD2, LINC02266, ENSG00000287292, SH3D19, ARFIP1, TIGD4, TRIM2, FNIP2, TRIM61, GALNT7, GALNT7-DT, AGA, CEP72, ENSG00000249650, AC116351.2, NKD2, CLPTM1L, ENSG00000286388,
ENSG00000279908, IRX4, ENSG00000248118, TRIO, ENSG00000250250, PRDM9, RXFP3, AC025754.1, ANXA2R-AS1, MRPS30, MRPS30-DT, ENSG00000229666, CCDC125, AK6, RAD17, TAF9, OCLN, ENSG00000249085, FOXD1, IQGAP2, RPL7P23, HOMER1, MSH3, DHFR, PAM,
REEP5, CCDC112, PHAX, LMNB1, SLC27A6, ACSL6, ENSG00000231585, ENSG00000281938, PCBD2, ENSG00000279799, PITX1-AS1, VTRNA2-1, Vault-3, PKD2L2, ENSG00000250159, PCDHGB4, PCDHGB7, ARHGAP26, SMIM3, CYFIP2, ENSG00000253653, CLINT1, EBF1, LINC02202, PWWP2A,
STK10, ENSG00000289170, ZNF346, FGFR4, DOK3, NHP2, ENSG00000289726, ZFP62, SLC22A23, ERVFRD-1, RANBP9, MCUR1, RNF182, LOC105374971, H2AC7, H2BC7, ENSG00000282988, H3C7, LOC105374988, ABT1, ZNF204P, H2BC13, ENSG00000217862, H2BC16P, H2AC16,
H2BC17, H2AC17, ENSG00000225173, TRIM27, POLR1H, POLR1HASP, ENSG00000278773, PPP1R11, TRIM39, HCG18, ENSG00000270604, PRR3, ABCF1, ENSG00000290047, MRPS18B, PPP1R10, C6orf136, TUBB, IER3, VARS2, TCF19, CCHCR1, MICB, DDX39B, DDX39B-AS1,
SNORD84, APOM, BAG6, CSNK2B, GPANK1, ENSG00000263020, MSH5, CLIC1, MSH5-SAPCD1, LSM2, HSPA1A, HSPA1L, ENSG00000289637, SNORD48, SNHG32, C2, EHMT2, ZBTB12, SKIC2, NELFE, ATF6B, PRRT1, PPT2, PPT2-EGFL8, LOC100507547,
ENSG00000285085, RNF5, AGPAT1, GPSM3, TAP1, PSMB9, BRD2, AL645941.3, SLC39A7, RXRB, ENSG00000289975, HCG25, RGL2, ENSG00000289100, KIFC1, PHF1, MAD2L1BP, HSP90AB1, NFKBIE, RUNX2, ENSG00000271857, ENPP4, AL035701.1, ENSG00000225613, BEND6,
KIAA1586, COL19A1, B3GAT2, MEI4, SH3BGRL2, ELOVL4, LOC124901351, IBTK, PRDM1, BEND3, RPF2, ASF1A, TPD52L1, SLC18B1, TNFAIP3, ENSG00000237499, LOC124900217, PHACTR2, ULBP2, PPP1R14C, SNX9, EZR-AS1, LPAL2, AL354892.1, ERMARD,
DYNLT2, FAM120B, LINC03014, LINC03015, PDGFA, C1GALT1, GLCCI1, AC004160.1, VWDE, ITGB8, CDCA7L, MALSU1, IGF2BP3, ENSG00000289109, AC003044.1, MINDY4, CDK13, POLM, GCK, NUDCD3, FASTKD4, MIR3147HG, MIR3147, ENSG00000280225, ENSG00000227910,
ENSG00000287588, ASL, RABGEF1P1, PMS2P7, STAG3L3, NSUN5, TBL2, LIMK1, STYXL1, MDH2, SRI, AC003991.1, FZD1, DYNC1I1, TECPR1, BRI3, PMS2P1, ENSG00000272752, ENSG00000290682, TFR2, GNB2, NAPEPLD, CCDC71L, MIR6132, ANKRD7,
CPED1, PRRT4, FLNC, LINC03008, SSBP1, WEE2-AS1, RNY1, GHET1, LOC155060, ZNF777, GIMAP5, NOS3, RBM33, RBM33-DT, AC009403.2, ENSG00000243479, PTPRN2, ERICH1, CLN8, CLN8-AS1, KBTBD11-OT1, KBTBD11, KBTBD11-AS1, AC019257.2, ENSG00000248538,
CTSB, LOC729732, ENSG00000284613, PDGFRL, LZTS1, LOC105379321, ENTPD4, ENSG00000253390, AC107373.3, PBK, LOC100130612, TEX15, DUSP26, LOC124906685, PLPBP, STAR, NKX6-3, ANK1, SGK3, MCMDC2, PREX2, AC009686.1, MIR5708, FABP5, ENSG00000254027,
E2F5, ENSG00000260493, CALB1, PDP1, MIR378D2HG, MIR378D2, MTDH, AP002982.2, LAPTM4B, CTHRC1, ZFPM2, TRPS1, EXT1, LRATD2, ENSG00000253438, PVT1, PTP4A3, ASTILCS, LY6S-AS1, ZC3H3, RN7SKP175, AC067930.8, GSDMD, EEF1D, TIGD5,
GFUS, NRBP2, MAF1, CATSPERQ, ENSG00000271698, ARHGAP39, ZNF251, MPDZ, AL162386.2, SAXO1, ACER2, AL391834.3, C9orf72, SPINK4, UBE2R2-AS1, SPMIP6, CNTFR, ATP8B5P, TESK1, CREB3, TLN1, MIR6853, TMEM8B, HINT2, LOC107984035,
ENSG00000231454, RNA5SP283, LINC01410, AL512625.3, ENSG00000289159, GNAQ, TLE4, DDX10P2, ENSG00000289123, SUSD3, NINJ1, PCAT7, ERCC6L2-AS1, ERCC6L2, ENSG00000159712, ENSG00000235494, TBC1D2, AL359710.1, WHRN, PTGS1, AL162586.2, SH2D3C, ENSG00000226355, C9orf50, SETX,
GFI1B, PMPCA, ENTR1, AGPAT2, EDF1, SAPCD2, MRPL41, PPP2R3B, AL732314.6, SLC25A6, AKAP17A, CD99P1, MIR6089, LINC03112, CD99, ARSL, SMS, ACOT9, PDK3, DMD, RPGR, MED14, ENSG00000234636, USP9X, SLC9A7,
CCDC22, ENSG00000230216, PPP1R3F, DGKK, XAGE5, PAGE5, LAS1L, PJA1, DLG3, RTL5, HDX, TIMM8A, AL035427.1, AL035427.2, TMEM164, PGRMC1, ZBTB33, TMEM255A, STAG2, ZNF280C, HPRT1, ENSG00000236491, MMGT1, SLC9A6, MAP7D3,
RBMX, GABRQ, PNMA3, FLNA, AC245140.3, AL645608.2, HES4, CFAP74, PRKCZ, PRKCZ-DT, PLCH2, ARHGEF16, NPHP4, CLSTN1, MAD2L2, RNU5E-1, AL021155.5, MIR4632, RNU1-2, ENSG00000236648, IFFO2, HNRNPR, RHCE, MACO1, AL606491.1,
GPR3, THEMIS2, PTPRU, KPNA6, HPCA, MIR3659, AL354702.2, COL9A2, KCNQ4, AL139289.3, ARTN, ATP6V0B, ENSG00000285649, TESK2, ENSG00000288208, FAAH, COA7, ECHDC2, SSBP3, PLPP3, HOOK1, LEPR, SERBP1, ANKRD13C, ANKRD13C-DT,
NEGR1, AL513166.1, MSH4, CTBS, ENSG00000284882, DNAI3, DDAH1, GFI1, SLC44A3-AS1, TLCD4, TLCD4-RWDD3, DPYD, VAV3-AS1, EEIG2, LINC01356, ENSG00000224167, SYT6, VANGL1, NBPF8, PEX11B, GNRHR2, NBPF12, FMO5, RNVU1-2, MIR6077,
GABPB2, VPS72, PI4KB, AL391069.3, POGZ, TUFT1, AL365436.2, SPRR3, S100A6, SLC39A1, AL358472.4, IL6R-AS1, EFNA3, EFNA1, ENTREP3, ASH1L-AS1, LINC02772, CD1D, DUSP23, NDUFS2, ILDR2, SFT2D2, RASAL2, RASAL2-AS1, ENSG00000273062,
QSOX1, RNF2, DDX59, DDX59-AS1, PHLDA3, ENSG00000228288, AC098934.4, PPFIA4, ATP2B4, NFASC, AC096675.1, RAB29, AC119673.1, MAPKAPK2, CD55, CR1L, CD46P1, G0S2, HHAT, TRAF5, NENF, LOC105372906, ENSG00000226036, BATF3, SLC30A10,
ENSG00000234863, MTARC2, PYCR2, ENSG00000255835, H3-3A, ENSG00000272562, ZNF678, LOC101927401, RHOU, SIPA1L2, AL160408.4, AL732292.2, GNG4, AL359259.1, ZNF695, LINC02897, GCSAML, PFKP-DT, AKR1E2, ENSG00000205488, GDI2, PROSER2-AS1, CAMK1D, FAM107B, VIM,
STAM, STAM-DT, CACNB2, LOC105376440, NEBL, ENSG00000231920, MIR1915, DNAJC1, SVIL, ANKRD30A, ENSG00000272387, CSGALNACT2, CSGALNACT2-DT, RNU6ATAC11P, ZNF22-AS1, ZNF22, MARCHF8, PTPN20, ZNF488, PRKG1, LOC107984236, LRRTM3, ENSG00000289325, HK1, TYSND1,
LRRC20, SLC29A3, DDIT4-AS1, CFAP70, ZNF503-AS1, ENSG00000233313, AL356753.1, ANXA11, RNLS, ENSG00000289952, ZNF518A, AC021037.1, SLIT1, ARHGAP19, SFXN3, PDZD7, ENSG00000272933, CALHM2, ENSG00000234699, AC023283.1, NANOS1, LINC03036, ENSG00000227307, FGFR2, ATE1,
ENSG00000226864, LINC02641, EEF1AKMT2, ENSG00000258539, ENSG00000235010, PWWP2B, ENSG00000254536, SYCE1, AL731769.2, LOC124906938, HRAS, IRF7, DEAF1, TMEM80, SLC25A22, CD81, CD81-AS1, CDKN1C, SLC67A1, PHLDA2, FAM86GP, TRPC2, SMPD1, SYT9-AS1, NRIP3,
NRIP3-DT, SWAP70, LINC02683, KCNJ11, MRGPRX10P, ENSG00000270607, NAV2-AS3, FANCF, PAX6, ABTB2, SLC1A2, SLC1A2-AS2, ACCS, LARGE2, AC116021.1, NUP160, MYRF, TMEM258, FEN1, MIR611, PLAAT3, CATSPERZ, SPDYC, CAPN1-AS1, ENSG00000289231,
OVOL1, FOSL1, RCE1, MIR6860, SSH3, ENSG00000283257, ENSG00000255606, SHANK2, ENSG00000256633, P2RY2, LOC124902709, DNAJB13, RNF169, ENSG00000255326, DGAT2, DGAT2-DT, TSKU, TSKU-AS1, ACER3, SYTL2, AMOTL1, MTMR2, PDGFD, ZBTB16, CADM1,
AP003174.1, PCSK7, RNF214, SCN4B, MPZL2, ENSG00000280032, ENSG00000255239, MIR4492, ENSG00000289553, TLCD5, MIR100HG, ETS1, MIR6090, FLI1, LOC101929538, PRDM10, PRDM10-DT, APLP2, ENSG00000237612, CACNA2D4, AC005342.2, NCAPD2, MRPL51, DERA, MGST1,
LMO3, TMTC1, RESF1, ENSG00000255760, SYT10, SLC38A2, AC004466.2, ENSG00000197376, TROAP, PRPF40B, FMNL3, IGFBP6, MYG1, MYG1-AS1, RNU6-950P, NXPH4, SLC16A7, RASSF3, CSRP2, AC124784.1, E2F7, METTL25, CCDC59, AC010201.3, AC126175.2,
ENSG00000289605, AMDHD1, CCDC38, CFAP54, GAS2L3, CHPT1, IGF1, ENSG00000279925, PTPN11, MIR1302-1, LOC105369998, KSR2, WSB2, LOC124903031, CIT, CABP1, P2RX4, LRRC43, ZCCHC8, AC127002.2, SCARB1, TMEM132B, SLC15A4, TUBA3C, TUBA3C-DT,
RPSAP54, ENSG00000289332, LNX2, ENSG00000186184, SLC7A1, SOHLH2, ENSG00000214823, SUGT1P3, VWA8, VWA8-AS1, ENOX1, AL162713.1, AL162713.2, ITM2B, MLNR, MIR4703, VPS36, LINC00434, LOC124903185, HS6ST3, FARP1, DOCK9, ARGLU1, ENSG00000272274, NALF1,
LINC00567, PRECSIT, ARHGEF7-AS2, AL353704.1, MCF2L, KLHL33, AL161668.4, ENSG00000289973, AL158058.2, SPTSSA, TTC6, NIN, FRMD6, ENSG00000258537, BMP4, PPM1A, C14orf39, RAB15, TMEM229B, ENSG00000289626, EIF2B2, AF111167.1, ENSG00000289340, JDP2, ENSG00000259319,
ENSG00000289918, ADCK1, SPATA7, TRIP11, PPP4R4, TCL1B, SETD3, CCDC85C, YY1, ENSG00000258982, WARS1, WDR25, DIO3OS, KLC1, CEP170B, CHEK2P2, HERC2P2, TUBGCP5, AC022613.2, CHRNA7, KATNBL1, LPCAT4, AQR, RPS15P8, ENSG00000259434,
THBS1, LOC105370791, EHD4, PLA2G4E-AS1, HAUS2, LRRC57, ENSG00000285942, WDR76, EIF3J, EIF3J-DT, AC051619.6, SQOR, CEP152, ENSG00000259700, AP4E1, ENSG00000273674, TIPE3, LYSMD2, MYO5C, MYO5A, TEX9, ZNF280D, LDHAL6B, FAM81A, USP3-AS1,
SNX22, ZNF609, AC100830.2, AC100830.3, PLEKHO2, ENSG00000249240, MAP2K1, KIF23, KIF23-AS1, LARP6, ENSG00000260173, UBL7, UBL7-DT, ENSG00000275527, AC105137.2, PTPN9, ENSG00000246877, UBE2Q2, TMEM266, ACSBG1, ADAMTS7, CTSH, MIR184, HOMER2, ENSG00000279708,
IDH2, ENSG00000259685, NOP35P1, AC107976.1, ENSG00000259424, SYNM, ENSG00000259475, TTC23, LRRC28, ADAMTS17, ENSG00000259755, DDX11L10, RAB11FIP3, AL023881.1, PRR35, RAB40C, CACNA1H, MEIOB, GFER, CASKIN1, TEDC2-AS1, PDPK1, PRSS21, AC004233.1, TNFRSF12A,
CLDN6, ZNF213, ZNF213-AS1, AJ003147.1, AC025283.2, TFAP4, VASN, PPL, ABAT, GSPT1, MIR193BHG, NOMO1, PDXDC1, RRN3, ENSG00000260735, NOMO3, ENSG00000258186, CDR2, CDR2-DT, USP31, UBFD1, EARS2, AC145285.2, TUFM, SLC7A5P1,
ENSG00000288632, AC009133.2, ENSG00000280607, SEZ6L2, TBX6, ENSG00000291264, SHCBP1, LOC105371240, LINC02128, MPHOSPH10P1, ENSG00000261804, SLC6A2, AMFR, MT1G, MT1H, AC012325.1, CA7, LRRC36, KCTD19, NUTF2, AC020978.4, SLC7A6OS, PRMT7, WWP2, WDR59,
LINC01229, MAFTRR, CMIP, MEAK7, AC018695.9, CLMB, SLC7A5, ZFPM1, PIEZO1, GALNS, TRAPPC2L, LOC101927793, ZNF276, ENSG00000262920, RILP, RAP1GAP2, WSCD1, TXNDC17, KIAA0753, LOC122526780, NLGN2, TMEM256, ENSG00000262481, HS3ST3A1, MIEF2,
EVPLL, CCDC144NL, ENSG00000264245, ENSG00000266050, AC010761.2, ENSG00000263709, ANKRD13B, AC023389.1, NSRP1, AC104984.2, hsa-mir-423, MIR423, MIR3184, AC005562.1, ENSG00000248121, ENSG00000290395, ENSG00000290928, ENSG00000267312, NPEPPSP1, MRPL45, CASC3, RARA-AS1, JUP, TUBG2, DUSP3,
RUNDC3A, FZD2, FMNL1-AS1, ARHGAP27, KPNB1, HOXB4, HOXB3, MIR10A, AC103702.1, HOXB13, ITGA3, PICART1, LOC101927253, CUEDC1, AC015813.4, DYNLL2, DYNLL2-DT, TSPOAP1, RNVU1-34, DHX40, TBX2, AC005746.2, ENSG00000267280, RPL38, TTYH2,
MGC16275, OTOP3, SMIM5, EVPL, SPHK1, MGAT5B, AC021683.6, TMC6, CBX8, CBX4, CCDC40, PPP1R27, PYCR1, SLC16A3, ENSG00000279744, AP001011.1, LINC00667, ENSG00000264575, AP001496.2, GNAL, ANKRD62, LOC100533852, TUBB6, KCTD1, B4GALT6,
SLC25A52, NOL4, AC104985.2, DTNA, MAPRE2, RPRD1A, ARK2C, CTIF, CFAP53, ELAC1, ENSG00000267699, LINC01926, PMAIP1, TNFRSF11A, ENSG00000266256, AC093330.3, MBP, PARD6G, PLPP2, PALM, PRTN3, R3HDM4, RPS15P9, ENSG00000105694, PIP5K1C,
SEMA6B, NRTN, CRB3, RETN, ANGPTL4, ACTL9, PDE4A, KANK2, RAB3D, ZNF491, AC008543.5, ZNF69, ZNF763, ZNF563, PRDX2, THSD8, TRMT1, NACC1, PKN1, BRD4, LOC124904643, AC004597.1, TPM4, KLF2, SLC27A1,
NIBAN3, GDF15, MIR3189, ZNF682, ZNF430, ZNF708, AC093074.1, ENSG00000283403, LOC100420587, GARRE1, RBM42, ZBTB32, KIRREL2, CLIP3, ZNF382, ENSG00000267422, CATSPERG, CCNP, AC118344.1, ITPKC, ERFL, AC010247.2, TEX101, NKPD1, HIF3A,
CCDC8, SLC1A5, TMEM160, ZNF114, ENSG00000268186, GRWD1, AC022154.1, FUT1, TULP2, NUCB1, NUCB1-AS1, KCNA7, PTH2, ENSG00000289950, KLK1, ZNF610, ZNF534, ZNF578, AC010332.3, ZNF28, ZNF468, ZNF415, BIRC8, ZNF331, MIR371A,
MIR372, MIR373, LOC124904767, MIR371B, ZNF671, ENSG00000268660, ZNF274, ZNF584, ENSG00000232098, AC012313.9, AC144450.1, RNASEH1, RNASEH1-DT, ENSG00000286905, ENSG00000289136, IAH1, YWHAQ, LPIN1, ENSG00000231031, TDRD15, CGREF1, RASGRP3, STRN, EIF2AK2, CYP1B1-AS1,
CYP1B1, STPG4, CCDC88A, ENSG00000212978, DEMA1, AC012368.1, LGALSL, ENSG00000223935, C1D, CNRIP1, VAX2, ENSG00000277764, RPSAP28, SLC4A5, LINC01293, EVA1A, MRPL19, TMSB10, RNF103, CD8A, MAL, ENSG00000233850, ENSG00000287362, ZNF892, ENSG00000289370,
FAHD2A, ANKRD36B, MGAT4A, ENSG00000288948, SLC9A2, AC012360.2, ENSG00000278962, POLR1B, SLC20A1, ENSG00000237753, DDX11L2, RABL2A, RPL23AP7, CFAP221, GYPC, KLF2P2, FAR2P2, CDRT15P3, ENSG00000230992, LYPD6, MARCHF7, AC009961.1, RNA5SP109, FIGN, GALNT3,
AC009495.3, ENSG00000288958, DLX2, DLX2-DT, LINC01305, ATF2, MIR933, AC096649.1, ZNF385B, MIR1258, NEUROD1, CERKL, DNAJC10, ENSG00000224063, ENSG00000226553, ANKAR, GLS, MYO1B, MYO1B-AS1, ENSG00000235218, ADAM23, PECR, TMEM169, CATIP-AS1, ENSG00000288819,
ENSG00000290093, ASIC4, OBSL1, PID1, SP140L, PSMD1, RAB17, RAB17-DT, MTERF4, ENSG00000289253, LINC03100, ENSG00000291147, SOX12, TCF15, EBF4, GPCPD1, CHGB, FERMT1, PAK5, BFSP1, SNX5, MGME1, RIN2, AL121761.1, FOXA2,
ENSG00000290901, TM9SF4, XPOTP1, SACK1D, PKIG, CCN5, KCNK15, LINC01260, AL118522.1, SDC4, SLC35H1, LOC124904917, RNU6-563P, CEBPB, RIPOR3-AS1, ADNP, ADNP-AS1, ZFP64, LINC01524, LOC105372686, SPO11, RBM38, CTCFL, PMEPA1, NKILA,
SYCP2, HRH3, RTEL1-TNFRSF6B, SAMD10, LKAAEAR1, LINC01667, APP, APP-DT, LINC00189, HUNK, RCAN1, ENSG00000288711, ENSG00000159216, KCNJ6, AF129408.1, MX1, RIPK4, ENSG00000289513, SLC37A1, PKNOX1, GATD3, BX322557.2, PCBP3, ENSG00000289511, TMEM191B,
ENSG00000281548, UBE2L3, ZDHHC8BP, CHCHD10, LIF, LIF-AS2, TBC1D10A, INPP5J, HMOX1, Z95114.4, PVALB, Z82185.1, SH3BP1, ENSG00000285304, SLC16A8, GTPBP1, LOC124905119, EP300-AS1, L3MBTL2, RANGAP1, ZC3H7B, CCDC134, TNFRSF13C, CENPM, SERHL2,
BIK, ENSG00000197182, ENSG00000226954, MIR6821, PANX2, DENND6B, MAPK8IP2, CNTN4, ENSG00000288831, PRRT3-AS1, SLC6A11, PLCL2, ENSG00000213383, ENSG00000287069, THRB, ENSG00000228791, SLC4A7, RBMS3, RBMS3-AS3, TGFBR2, OSBPL10, ZNF860, CMTM8, AC097639.1, LOC105377043,
TMEM158, ENSG00000206549, ENSG00000226074, ENSG00000284672, CCDC51, TMA7, ENSG00000164053, AC134772.1, QARS1, TUSC2, CACNA2D2, PCBP4, CCDC66, DNAH12, PXK, SCAANT1, PRICKLE2, PRICKLE2-DT, EOGT, ENSG00000244513, AC112219.2, ZNF717, LINC02050, EPHA6, LOC124909397
